Phenotype: larval A1-7-innervating RP5 motor neuron
Species: Drosophila melanogaster
Database: FlyBase phenotype annotations (phenotypic class, or the anatomical structure affected)
Description: Motor neuron that innervates the ventral oblique muscles VO1, 2, 4 and 5 and ventral longitudinal muscles VL1-4 of larval abdominal segments A1 to A7 via type Is boutons (Hoang and Chiba, 2001; Mauss et al., 2009). It exits the ventral nerve cord via the anterior root of the intersegmental nerve, fasciculating with the ISNb branch, and innervates muscles in the next posterior segment to its soma (Zarin and Labrador, 2019).
Identifier: FBbt:00002231
Synonyms: A1-7 MNSNb/d-Is; A1-7 RP5 motor neuron; A1-7 ventral motor neuron; A1-A7 ventral motor neuron; abdominal RP5 neuron
Parent terms: is a larval RP5 motor neuron; is a abdominal segment motor neuron; is a larval A1-7-innervating ISN motor neuron

Genes whose perturbation gives this phenotype (1):
- caps (capricious): caps<02937> PMID:11677048; caps<05121> PMID:11677048; caps<65.2> PMID:11677048
